# regulation of systemic arterial blood pressure by endothelin

Organism: Sus scrofa
Source: Gene Ontology annotations
Aspect: biological process
Evidence codes: IBA biological aspect of ancestor; IEA electronic annotation

The process in which endothelin modulates the force with which blood passes through the circulatory system. Endothelin is a hormone that is released by the endothelium, and it is a vasoconstrictor.

Genes annotated directly (3):
- EDN1 (endothelin 1): involved in, IBA; IEA
- EDN2 (endothelin 2): involved in, IBA; IEA
- EDN3 (endothelin 3): involved in, IBA

Further genes annotated to more specific terms (1):
- ECE1 (endothelin converting enzyme 1)

Identifier: GO:0003100
Parent terms: is a regulation of systemic arterial blood pressure by hormone
Child terms with annotated genes: endothelin maturation (1)
